# promoter-specific chromatin binding

Organism: Homo sapiens
Source: Harmonizome dataset GO Molecular Function Annotations 2023
Set type: molecular function
Association: gene-molecular function associations from curated gene annotations
Measurement: association by literature curation

Genes (43):
TRIM28, WDR13, ZNF304, PRDM1, ISL1, ZNF609, IKZF3, BMI1, EGR1, RBL2, GLI2, DNMT1, SETDB1, DHX9, EHMT2, MACROH2A1, FOXC2, STAT1, RBL1, KDM1A, TP53, NIPBL, NUP98, ATF4, ZNF683,
PCGF2, E2F4, ATF2, HNRNPU, ZC3H4, TAF10, POLR2A, GTF2B, DDX5, PRDM15, KLF4, PCGF1, EZH2, MYOD1, POU4F2, GTF2F1, FOXC1, ZNF750

Link: http://amigo.geneontology.org/amigo/term/GO:1990841
